# MP:0008827 abnormal thymus cell ratio

Organism: Mus musculus
Source: Enrichr library MGI Mammalian Phenotype 2017
Set type: genes associated with a phenotype

Genes (14):
- Cbfb (core binding factor beta)
- Nfkb2 (nuclear factor of kappa light polypeptide gene enhancer in B cells 2, p49/p100)
- Tnfsf11 (tumor necrosis factor (ligand) superfamily, member 11)
- Cbl (Cbl proto-oncogene)
- Jak3 (Janus kinase 3)
- Zap70 (zeta-chain (TCR) associated protein kinase)
- Jarid2 (jumonji and AT-rich interaction domain containing 2)
- Pfdn1 (prefoldin 1)
- Lat (linker for activation of T cells)
- Ncaph2 (non-SMC condensin II complex, subunit H2)
- Fasl (Fas ligand)
- Il15 (interleukin 15)
- Tsc22d3 (TSC22 domain family, member 3)
- Irf1 (interferon regulatory factor 1)
